ZC3H11A (part 3 of 4)
Homo sapiens, Harmonizome dataset ENCODE Transcription Factor Targets

zinc finger CCCH-type containing 11A.  (NCBI Entrez Gene Database, 9877)

Link: http://www.ncbi.nlm.nih.gov/gene/9877
Set type: transcription factor
Association: target gene-transcription factor associations by binding of transcription factor near transcription start site of gene
Measurement: transcription factor DNA-binding by ChIP-seq

Genes, continued:
MIS18BP1, MISO1, MITD1, MITF, MIX23, MKI67, MKKS, MKLN1, MKNK1, MKNK2, MKRN1, MKRN2, MKRN3, MKS1, MLEC, MLF1, MLF2, MLH1, MLH3, MLLT1, MLLT10, MLLT11, MLLT3, MLLT6, MLST8,
MLX, MLXIP, MLXIPL, MLYCD, MMAA, MMAB, MMACHC, MMADHC, MMGT1, MMP17, MMP19, MMRN2, MMS19, MMUT, MNAT1, MND1, MNMIP1, MNT, MNX1, MOAP1, MOB1B, MOB2, MOB3A, MOB3B, MOB3C,
MOB4, MOCOS, MOCS1, MON1A, MON1B, MON2, MORC1, MORC2, MORC3, MORF4L1, MORF4L2, MORN1, MORN2, MORN3, MORN4, MOSPD1, MOSPD3, MOV10, MPC1, MPC2, MPDU1, MPG, MPHOSPH10, MPHOSPH6, MPLKIP,
MPND, MPP1, MPPE1, MPRIP, MPV17, MPZL1, MPZL3, MR1, MRAP2, MRE11, MREG, MRFAP1, MRFAP1L1, MRGBP, MRGPRE, MRGPRG, MRGPRG-AS1, MRM1, MRM2, MRM3, MRNIP, MROH8, MRPL1, MRPL10, MRPL11,
MRPL12, MRPL13, MRPL14, MRPL15, MRPL16, MRPL17, MRPL18, MRPL19, MRPL2, MRPL20, MRPL21, MRPL22, MRPL23, MRPL24, MRPL27, MRPL28, MRPL3, MRPL30, MRPL32, MRPL33, MRPL34, MRPL36, MRPL37, MRPL38, MRPL39,
MRPL4, MRPL40, MRPL41, MRPL42, MRPL43, MRPL44, MRPL45, MRPL46, MRPL48, MRPL49, MRPL51, MRPL52, MRPL53, MRPL54, MRPL55, MRPL57, MRPL58, MRPL9, MRPS10, MRPS11, MRPS12, MRPS14, MRPS15, MRPS16, MRPS17,
MRPS18A, MRPS18C, MRPS2, MRPS21, MRPS22, MRPS23, MRPS24, MRPS25, MRPS26, MRPS28, MRPS30, MRPS31, MRPS33, MRPS34, MRPS35, MRPS5, MRPS6, MRPS7, MRPS9, MRRF, MRS2, MRTFA, MRTFB, MRTO4, MS4A1,
MSANTD1, MSANTD2, MSANTD3, MSANTD4, MSH2, MSH4, MSH6, MSI2, MSL1, MSL2, MSMO1, MSN, MSRA, MSRB1, MSRB2, MST1, MST1P2, MST1R, MSTO2P, MT1DP, MT1X, MT2A, MTA2, MTBP, MTCH1,
MTCH2, MTCP1, MTDH, MTERF1, MTERF2, MTERF3, MTERF4, MTF1, MTF2, MTFMT, MTFR1, MTFR1L, MTFR2, MTG2, MTHFD1, MTHFD1L, MTHFD2, MTHFD2L, MTHFR, MTHFS, MTHFSD, MTIF2, MTIF3, MTMR1, MTMR10,
MTMR14, MTMR2, MTMR3, MTMR4, MTMR8, MTMR9, MTNAP1, MTNR1A, MTOR, MTPN, MTR, MTRES1, MTREX, MTRF1, MTRF1L, MTRFR, MTRR, MTTP, MTURN, MTVR2, MTX1, MTX2, MUC1, MUC20, MUL1,
MUS81, MUTYH, MVB12A, MVD, MVK, MXD1, MXD3, MXD4, MXI1, MXRA7, MXRA8, MYADM, MYB, MYBL1, MYBL2, MYBPC2, MYBPHL, MYC, MYCBP, MYCBP2, MYCL, MYCN, MYCNOS, MYD88, MYEOV,
MYH10, MYH4, MYH7B, MYH9, MYL12A, MYL12B, MYL4, MYL6, MYL6B, MYL9, MYLIP, MYLK, MYLK-AS1, MYNN, MYO18A, MYO18B, MYO19, MYO1D, MYO1G, MYO1H, MYO5A, MYO6, MYO7A, MYO9A, MYO9B,
MYOF, MYOG, MYOZ1, MYPOP, MYSM1, MZT2A, MZT2B, N4BP1, N4BP2, N4BP2L2, N4BP3, NAA10, NAA15, NAA16, NAA20, NAA25, NAA38, NAA40, NAA80, NAB1, NAB2, NABP1, NABP2, NACA, NACAD,
NACC1, NACC2, NADK, NADK2, NADSYN1, NAE1, NAF1, NAGA, NAGK, NAGLU, NAGPA, NAIF1, NAMPT, NANOS1, NANS, NAP1L1, NAP1L4, NAPA, NAPEPLD, NAPG, NAPSA, NARF, NARS1, NASP, NAT10,
NAT14, NAT9, NATD1, NAV1, NAXD, NAXE, NBAS, NBEAL2, NBN, NBPF1, NBPF15, NBR1, NBR2, NCALD, NCAM2, NCAPD2, NCAPD3, NCAPG, NCAPG2, NCAPH, NCAPH2, NCBP1, NCBP2, NCBP3, NCDN,
NCEH1, NCKAP1, NCKAP1L, NCKAP5L, NCKIPSD, NCLN, NCOA2, NCOA3, NCOA5, NCOA6, NCOA7, NCOR1, NCOR2, NCR2, NCR3LG1, NCSTN, NDC1, NDC80, NDE1, NDEL1, NDFIP1, NDFIP2, NDOR1, NDRG1, NDRG3,
NDST2, NDUFA1, NDUFA11, NDUFA12, NDUFA13, NDUFA2, NDUFA5, NDUFA6, NDUFAB1, NDUFAF1, NDUFAF3, NDUFAF4, NDUFAF5, NDUFAF6, NDUFAF7, NDUFAF8, NDUFB1, NDUFB10, NDUFB11, NDUFB2, NDUFB3, NDUFB4, NDUFB7, NDUFB9, NDUFC1,
NDUFC2, NDUFC2-KCTD14, NDUFS1, NDUFS2, NDUFS3, NDUFS4, NDUFS5, NDUFS6, NDUFS7, NDUFV1, NDUFV2, NDUFV3, NEAT1, NEBL, NECAB3, NECAP1, NECAP2, NECTIN1, NECTIN2, NEDD1, NEDD4, NEDD4L, NEDD8, NEDD8-MDP1, NEIL1,
NEIL2, NEIL3, NEK1, NEK11, NEK2, NEK4, NEK7, NEK8, NEK9, NELFA, NELFB, NEMF, NEMP1, NEMP2, NENF, NES, NET1, NETO2, NEU1, NEU3, NEURL2, NEURL3, NEXN, NF1, NFAT5,
NFATC2, NFATC2IP, NFATC3, NFE2, NFE2L1, NFE2L2, NFE2L3, NFIA, NFIB, NFIC, NFIL3, NFKB1, NFKB2, NFKBIA, NFKBIB, NFKBIE, NFKBIL1, NFKBIZ, NFS1, NFU1, NFX1, NFXL1, NFYA, NFYB, NFYC,
NGDN, NGLY1, NGRN, NHEJ1, NHERF1, NHLH1, NHLRC2, NHLRC3, NHLRC4, NHP2, NHSL3, NIBAN1, NIBAN3, NICN1, NICOL1, NIF3L1, NIFK, NINJ1, NIP7, NIPA1, NIPA2, NIPAL1, NIPAL3, NIPBL, NIPSNAP2,
NIPSNAP3A, NIPSNAP3B, NISCH, NIT1, NKAIN3, NKAP, NKAPD1, NKAPP1, NKIRAS1, NKIRAS2, NKRF, NKTR, NLE1, NLK, NLN, NLRP14, NLRP6, NLRX1, NMD3, NME1, NME1-NME2, NME2, NME3, NME4, NME6,
NME7, NME8, NMI, NMNAT1, NMNAT3, NMRAL1, NMRK1, NMT1, NMT2, NMU, NMUR1, NNMT, NOAZFP, NOB1, NOC2L, NOC3L, NOC4L, NOCT, NOD1, NOG, NOL10, NOL11, NOL12, NOL3, NOL4L,
NOL6, NOL7, NOL8, NOL9, NOLC1, NOM1, NONO, NOP14, NOP14-AS1, NOP16, NOP2, NOP53, NOP56, NOP58, NOP9, NOPCHAP1, NOS3, NOSIP, NOTCH1, NOTUM, NOXA1, NPAS4, NPAT, NPBWR1, NPC1,
NPC2, NPDC1, NPFF, NPHP1, NPHP4, NPL, NPLOC4, NPM1, NPM3, NPPA-AS1, NPPC, NPR1, NPR2, NPR3, NPRL3, NPTN, NPY1R, NQO1, NQO2, NR0B2, NR1D1, NR1D2, NR1H2, NR1H3, NR1I2,
NR2C1, NR2C2, NR2C2AP, NR2F2, NR2F6, NR3C2, NR4A1, NR4A2, NR4A3, NR6A1, NRARP, NRAS, NRBF2, NRBP1, NRDC, NRDE2, NRF1, NRG4, NRIP1, NRIP3, NRM, NRTN, NRXN2, NSA2, NSD1,
NSD2, NSD3, NSFL1C, NSG2, NSL1, NSMAF, NSMCE1, NSMCE2, NSMCE4A, NSMF, NSRP1, NSUN2, NSUN4, NSUN5, NSUN6, NT5C, NT5C1A, NT5C3A, NT5DC1, NT5DC2, NT5M, NTAN1, NTAQ1, NTF3, NTHL1,
NTN5, NTRK1, NUAK2, NUB1, NUBP1, NUBP2, NUCB1, NUCB2, NUCKS1, NUCLEOLIN, NUDC, NUDCD2, NUDCD3, NUDT1, NUDT15, NUDT16, NUDT16L1, NUDT17, NUDT18, NUDT19, NUDT2, NUDT21, NUDT22, NUDT3, NUDT4,
NUDT4B, NUDT5, NUDT6, NUDT7, NUDT8, NUDT9, NUF2, NUFIP1, NUFIP2, NUMA1, NUMBL, NUP107, NUP133, NUP153, NUP155, NUP160, NUP188, NUP205, NUP210, NUP214, NUP35, NUP37, NUP42, NUP43, NUP54,
NUP58, NUP62, NUP62CL, NUP85, NUP88, NUP98, NUS1, NUSAP1, NUTF2, NVL, NXF1, NXNL2, NXPE3, NXPH1, NXT1, NXT2, NYAP1, OAF, OARD1, OAS2, OASL, OAZ1, OAZ2, OAZ3, OBI1,
OC90, OCA2, OCEL1, OCIAD1, OCM, OCRL, ODAD1, ODAD3, ODAD4, ODC1, ODF2, ODR4, OGA, OGDH, OGFOD1, OGFOD2, OGFOD3, OGFR, OGG1, OGT, OIP5, OIP5-AS1, OLA1, OLFML3, OLMALINC,
OMA1, OPA1, OPA3, OPHN1, OPN1SW, OPN3, OPN5, OPRD1, OPTN, OR1I1, OR2A14, OR2A25, OR2AG2, OR2C1, OR2L13, OR4K5, OR51M1, OR52A1, OR52A5, OR6K2, ORAI1, ORAI3, ORC1, ORC4, ORC5,
ORC6, ORMDL1, ORMDL2, ORMDL3, OS9, OSBP, OSBPL11, OSBPL2, OSBPL3, OSBPL5, OSBPL6, OSBPL7, OSBPL8, OSBPL9, OSER1, OSGEP, OSGEPL1, OSGIN1, OSR2, OST4, OSTC, OSTCP1, OSTF1, OSTM1, OTOP2,
OTOS, OTUB1, OTUD3, OTUD4, OTUD5, OTUD6B, OTUD7B, OTULIN, OVCA2, OXA1L, OXCT1, OXLD1, OXNAD1, OXR1, OXSM, OXSR1, OXT, OXTR, P2RX1, P2RX3, P2RX4, P2RX6, P2RX6P, P2RY1, P2RY11,
P2RY13, P2RY6, P3H1, P3H3, P3H4, P4HA1, P4HA2, P4HB, PA2G4, PAAF1, PABIR2, PABIR3, PABPC1, PABPC1L, PABPC4, PABPN1, PACC1, PACRG, PACRGL, PACS1, PACS2, PADI2, PAF1, PAFAH1B1, PAFAH1B2,
PAFAH1B3, PAFAH2, PAGE5, PAGR1, PAICS, PAIP1, PAIP2, PAK1, PAK1IP1, PAK4, PAK6, PALB2, PALM3, PALMD, PALS1, PAN2, PAN3, PAN3-AS1, PANK1, PANK2, PANK3, PANK4, PANX1, PAPOLA, PAPOLG,
PAQR3, PAQR4, PAQR7, PARD6A, PARD6B, PARK7, PARL, PARM1, PARN, PARP1, PARP11, PARP12, PARP14, PARP16, PARP2, PARP3, PARP4, PARP6, PARPBP, PARS2, PASK, PATL1, PATZ1, PAXBP1, PAXIP1,
PAXX, PBDC1, PBK, PBLD, PBX2, PBX3, PBXIP1, PC, PCBD1, PCBD2, PCBP1, PCBP1-AS1, PCBP2, PCBP4, PCDH8, PCDHA12, PCDHAC1, PCDHB11, PCDHB16, PCDHB19P, PCDHB8, PCDHGA11, PCDHGA12, PCDHGA3, PCDHGB3,
PCED1A, PCED1B, PCF11, PCGF1, PCGF2, PCGF5, PCID2, PCIF1, PCK1, PCK2, PCLAF, PCM1, PCMT1, PCMTD1, PCMTD2, PCNA, PCNA-AS1, PCNP, PCNT, PCNX1, PCNX3, PCNX4, PCOLCE, PCOTH, PCP4,
PCSK1N, PCSK4, PCSK7, PCSK9, PCYOX1, PCYT1A, PCYT2, PDAP1, PDCD10, PDCD11, PDCD2, PDCD4, PDCD5, PDCD6, PDCD6IP, PDCD7, PDCL, PDCL3, PDE12, PDE3B, PDE4A, PDE4DIP, PDE6D, PDE7A, PDE8A,
PDF, PDGFB, PDHA1, PDHB, PDHX, PDIA4, PDIA6, PDIK1L, PDK1, PDK2, PDLIM1, PDLIM5, PDLIM7, PDP2, PDRG1, PDS5A, PDS5B, PDSS1, PDSS2, PDXDC1, PDXK, PDXP, PDZD11, PDZD7, PDZD8,
PDZD9, PEAK1, PEAR1, PEBP1, PEDS1, PEDS1-UBE2V1, PEF1, PELI1, PELP1, PEMT, PENK, PEPD, PER1, PER2, PER3, PET100, PET117, PEX1, PEX10, PEX11B, PEX11G, PEX12, PEX13, PEX14, PEX16,
PEX19, PEX26, PEX3, PEX6, PFAS, PFDN2, PFDN4, PFDN5, PFKFB2, PFKFB3, PFKL, PFKM, PFN1, PFN4, PGA5, PGAM1, PGAP1, PGAP2, PGAP3, PGBD1, PGBD4, PGCKA1, PGD, PGGHG, PGGT1B,
PGK1, PGLYRP1, PGM2, PGM2L1, PGM3, PGP, PGPEP1, PGRMC1, PGRMC2, PGS1, PHACTR4, PHAF1, PHAX, PHB1, PHB2, PHC3, PHETA1, PHF1, PHF12, PHF13, PHF14, PHF19, PHF2, PHF20, PHF21A,
PHF23, PHF6, PHF7, PHF8, PHGDH, PHIP, PHKA2, PHKB, PHLDA1, PHLDA2, PHLDB1, PHLDB3, PHLPP1, PHOSPHO1, PHOSPHO2, PHOSPHO2-KLHL23, PHPT1, PHRF1, PHTF1, PHTF2, PHYH, PHYKPL, PI4K2B, PI4KA, PI4KB,
PIANP, PIAS1, PIAS2, PIAS3, PIAS4, PIBF1, PICALM, PICK1, PIDD1, PIERCE1, PIEZO1, PIGB, PIGC, PIGG, PIGH, PIGK, PIGL, PIGM, PIGO, PIGP, PIGQ, PIGS, PIGT, PIGU, PIGV,
PIGW, PIGX, PIGY, PIGZ, PIH1D2, PIK3AP1, PIK3C2B, PIK3C3, PIK3CA, PIK3CG, PIK3R1, PIK3R2, PIK3R3, PIKFYVE, PIM1, PIM2, PIM3, PIN1, PINK1, PINX1, PIP4K2A, PIP4K2B, PIP4K2C, PIP4P1, PIP4P2,
PIP5K1B, PIP5KL1, PISD, PITHD1, PITPNB, PITPNC1, PITPNM1, PITRM1, PITX1, PITX3, PIWIL4, PJA2, PJVK, PKD1L2, PKD2L2, PKIB, PKIG, PKLR, PKM, PKMYT1, PKN1, PKN2, PKN3, PKNOX1, PKP3,
PKP4, PLA2G12A, PLA2G15, PLA2G4C, PLA2G4F, PLAG1, PLAGL1, PLAGL2, PLAU, PLAUR, PLBD2, PLCB1, PLCB3, PLCD3, PLCG1, PLCG2, PLCL1, PLD2, PLD3, PLD6, PLEC, PLEKHA2, PLEKHA3, PLEKHA8, PLEKHA8P1,
PLEKHB1, PLEKHB2, PLEKHF1, PLEKHF2, PLEKHG2, PLEKHG5, PLEKHH2, PLEKHH3, PLEKHJ1, PLEKHM2, PLEKHM3, PLEKHO2, PLK1, PLK2, PLK3, PLK4, PLN, PLOD1, PLPBP, PLPP6, PLPPR2, PLRG1, PLS1, PLSCR1, PLSCR3,
PLTP, PLXDC1, PLXNA1, PLXNA2, PLXNA3, PLXNB3, PLXND1, PMF1, PMF1-BGLAP, PMM1, PMM2, PMPCA, PMPCB, PMS1, PMS2, PMS2P3, PMS2P4, PMVK, PNISR, PNKD, PNKP, PNMA1, PNMA8A, PNN, PNO1,
PNP, PNPLA2, PNPLA6, PNPLA7, PNPLA8, PNPO, PNPT1, PNRC1, PNRC2, POC1A, POC1B, POC1B-GALNT4, POC5, PODNL1, POFUT1, POFUT2, POFUT3, POFUT4, POGK, POGLUT1, POGLUT2, POGLUT3, POGZ, POLA1, POLA2,
POLB, POLD1, POLD2, POLD3, POLD4, POLDIP2, POLE2, POLE3, POLE4, POLG, POLG2, POLH, POLI, POLK, POLM, POLQ, POLR1A, POLR1B, POLR1C, POLR1E, POLR1F, POLR1G, POLR1H, POLR2A, POLR2C,
POLR2D, POLR2E, POLR2G, POLR2H, POLR2I, POLR2J4, POLR2K, POLR2L, POLR2M, POLR3A, POLR3B, POLR3C, POLR3D, POLR3E, POLR3F, POLR3G, POLR3K, POLRMT, POM121, POM121C, POMGNT2, POMK, POMP, POMT2, PON2,
PON3, POP4, POP5, POP7, POR, PORCN, POT1, POU2F1, POU2F2, POU2F3, POU3F1, POU3F2, POU4F1, POU6F1, PPA1, PPA2, PPAN, PPAN-P2RY11, PPARD, PPARGC1B, PPAT, PPBPP2, PPCDC, PPCS, PPDPF,
PPFIA1, PPFIA3, PPFIA4, PPFIBP1, PPHLN1, PPIA, PPIB, PPID, PPIF, PPIG, PPIH, PPIL1, PPIL2, PPIL3, PPIL4, PPIL6, PPM1B, PPM1D, PPM1F, PPM1G, PPM1H, PPM1J, PPM1K, PPM1L, PPM1M,
PPM1N, PPME1, PPOX, PPP1CA, PPP1CB, PPP1CC, PPP1R12A, PPP1R12B, PPP1R12C, PPP1R13L, PPP1R14A, PPP1R14B, PPP1R14C, PPP1R15A, PPP1R15B, PPP1R21, PPP1R26, PPP1R27, PPP1R35, PPP1R37, PPP1R3B, PPP1R3C, PPP1R3D, PPP1R3E, PPP1R3F,
PPP1R42, PPP1R7, PPP1R8, PPP1R9B, PPP2CA, PPP2CB, PPP2R1A, PPP2R1B, PPP2R2A, PPP2R3B, PPP2R3C, PPP2R5A, PPP2R5B, PPP2R5D, PPP3CB, PPP3CC, PPP3R1, PPP4C, PPP4R1, PPP4R1L, PPP4R2, PPP4R3A, PPP5C, PPP6C, PPP6R1,
PPP6R2, PPP6R3, PPRC1, PPT1, PPTC7, PPWD1, PPY, PQBP1, PRAC2, PRADC1, PRAME, PRC1, PRCC, PRCD, PRCP, PRDM1, PRDM10, PRDM10-DT, PRDM15, PRDM4, PRDX1, PRDX2, PRDX5, PRDX6, PREB,
PRECSIT, PRELID1, PRELID2, PRELID3B, PREP, PREPL, PREX1, PRICKLE3, PRICKLE4, PRIM1, PRIM2, PRIMPOL, PRKAA1, PRKAB1, PRKAB2, PRKACA, PRKACB, PRKAG1, PRKAR1A, PRKAR1B, PRKAR2B, PRKCA, PRKCB, PRKCD, PRKCI,
PRKCSH, PRKDC, PRKN, PRKRA, PRKRIP1, PRMT1, PRMT2IP, PRMT3, PRMT5, PRMT6, PRMT7, PRMT9, PRND, PROC, PROCA1, PRODH2, PROKR1, PRORP, PRORSD1P, PROS1, PROSER1, PROSER3, PROZ, PRP4K, PRPF18,
PRPF19, PRPF3, PRPF31, PRPF38A, PRPF38B, PRPF4, PRPF40A, PRPF40B, PRPF6, PRPH, PRPS2, PRPSAP1, PRR11, PRR12, PRR13, PRR14, PRR14L, PRR16, PRR19, PRR7, PRRC1, PRRC2A, PRRC2C, PRRG2, PRRG4,
PRRT1, PRRT2, PRRT3, PRSS21, PRSS27, PRSS30P, PRSS35, PRSS48, PRSS50, PRSS56, PRSS57, PRSS8, PRTFDC1, PRUNE1, PRX, PRXL2B, PSAP, PSCA, PSD, PSD4, PSEN1, PSEN2, PSENEN, PSIP1, PSKH1,
PSMA1, PSMA2, PSMA3, PSMA4, PSMA5, PSMA6, PSMA7, PSMB1, PSMB10, PSMB2, PSMB3, PSMB7, PSMC1, PSMC2, PSMC3, PSMC3IP, PSMC4, PSMC5, PSMC6, PSMD1, PSMD10, PSMD11, PSMD12, PSMD13, PSMD14,
PSMD2, PSMD3, PSMD4, PSMD6, PSMD7, PSMD8, PSMD9, PSME2, PSME3, PSME3IP1, PSME4, PSMG1, PSMG2, PSMG3, PSMG4, PSORS1C2, PSPH, PSRC1, PSTK, PSTPIP2, PTAR1, PTBP1, PTBP2, PTBP3, PTCD1,
PTCD3, PTCH1, PTDSS1, PTDSS2, PTEN, PTER, PTGDR2, PTGER1, PTGER3, PTGES3, PTGFRN, PTGR1, PTGR2, PTGR3, PTH2R, PTK2, PTK2B, PTK6, PTMA, PTMS, PTOV1, PTP4A1, PTP4A2, PTPA, PTPDC1,
PTPMT1, PTPN1, PTPN11, PTPN12, PTPN18, PTPN2, PTPN21, PTPN23, PTPN6, PTPN7, PTPRE, PTPRF, PTPRJ, PTPRM, PTPRS, PTPRU, PTRH2, PTRHD1, PTS, PTTG1, PTTG1IP, PUF60, PUM1, PUM2, PUM3,
PURA, PURB, PURG, PUS1, PUS10, PUS3, PUS7, PUS7L, PUSL1, PVT1, PWP1, PWP2, PWWP2A, PXK, PXN, PXT1, PXYLP1, PYCARD, PYCR1, PYCR2, PYCR3, PYGB, PYGL, PYGO2, PYM1,
PYROXD1, PYURF, QDPR, QKI, QPCTL, QPRT, QRFP, QRSL1, QSER1, QSOX1, QSOX2, QTMAN, QTRT1, R3HCC1, R3HCC1L, R3HDM1, RAB10, RAB11A, RAB11B, RAB11FIP1, RAB11FIP3, RAB11FIP4, RAB11FIP5, RAB12, RAB13,
RAB14, RAB18, RAB1A, RAB1B, RAB21, RAB22A, RAB23, RAB24, RAB26, RAB27A, RAB28, RAB29, RAB2A, RAB2B, RAB30, RAB32, RAB33A, RAB33B, RAB35, RAB36, RAB37, RAB39A, RAB3A, RAB3GAP1, RAB3GAP2,
RAB3IL1, RAB3IP, RAB40C, RAB42, RAB43, RAB4A, RAB4B, RAB4B-EGLN2, RAB5A, RAB5B, RAB5C, RAB5IF, RAB6A, RAB7A, RAB8A, RAB8B, RABAC1, RABEP2, RABGAP1L, RABGEF1, RABGGTA, RABGGTB, RABIF, RABL3, RABL6,
RAC1, RAC2, RAC3, RAD1, RAD17, RAD18, RAD21, RAD21-AS1, RAD23A, RAD23B, RAD50, RAD51, RAD51AP1, RAD51C, RAD51D, RAD51L3-RFFL, RAD52, RAD54B, RAD54L, RAD9A, RAD9B, RADIL, RAE1, RAET1K, RAF1,
RAI1, RAI14, RALA, RALB, RALBP1, RALGAPA1, RALGAPA2, RALGAPB, RALGDS, RALGPS1, RALGPS2, RALY, RAMAC, RAMP1, RAN, RANBP1, RANBP10, RANBP2, RANBP3, RANBP6, RANBP9, RANGAP1, RAP1A, RAP1GAP, RAP2A,
RAP2B, RAP2C, RAPGEF1, RAPGEF3, RAPGEF6, RAPH1, RARA, RARS1, RASA1, RASA2, RASA3, RASD1, RASGEF1A, RASGEF1C, RASGRP2, RASIP1, RASL10A, RASL11B, RASSF1, RASSF3, RASSF4, RASSF5, RASSF7, RAVER1, RAVER2,
RB1, RB1CC1, RBAK, RBAK-RBAKDN, RBBP4, RBBP5, RBBP6, RBBP7, RBBP8, RBBP9, RBCK1, RBFA, RBIS, RBKS, RBL1, RBL2, RBM10, RBM12, RBM12B, RBM12B-AS1, RBM14, RBM14-RBM4, RBM15, RBM15B, RBM17,
RBM18, RBM19, RBM22, RBM23, RBM25, RBM27, RBM28, RBM3, RBM33, RBM34, RBM38, RBM39, RBM4, RBM42, RBM43, RBM45, RBM46, RBM48, RBM4B, RBM5, RBM6, RBM7, RBM8A, RBMX, RBMXL1,
RBPJ, RBPJL, RBPMS, RBSN, RBX1, RC3H2, RCAN1, RCC1, RCC1L, RCC2, RCCD1, RCE1, RCHY1, RCL1, RCN2, RCN3, RCOR1, RCOR2, RCOR3, RCSD1, RDH10, RDH11, RDH14, RDM1, RDX,
REC114, RECK, RECQL4, RECQL5, REEP2, REEP3, REEP4, REEP5, REEP6, REL, RELA, RELB, RELL1, RELL2, RELT, RENBP, REPIN1, REPS1, RER1, RERE, RERG, RESF1, REST, RETREG2, RETREG3,
RETSAT, REV1, REV3L, REX1BD, REXO1, REXO2, REXO4, RFC1, RFC2, RFC4, RFESD, RFFL, RFK, RFLNB, RFWD3, RFX1, RFX2, RFX3, RFX5, RFXANK, RFXAP, RGCC, RGL1, RGL2, RGS10,
RGS20, RGS3, RGS5, RGS9, RGS9BP, RHBDD1, RHBDD2, RHBDD3, RHBDF2, RHBDL1, RHEB, RHEBL1, RHNO1, RHOBTB3, RHOC, RHOD, RHOF, RHOG, RHOH, RHOQ, RHOT1, RHOT2, RHOV, RHPN1, RHPN1-AS1,
RIBC1, RIC1, RIC8A, RIC8B, RICTOR, RIF1, RIGI, RILP, RILPL2, RIMBP3, RIMOC1, RIMS3, RIN1, RING1, RINT1, RIOK1, RIOK2, RIOK3, RIOX1, RIPK2, RIPOR3, RITA1, RLF, RLIG1, RLIM,
RMC1, RMDN1, RMDN3, RMI1, RMI2, RMND1, RMND5B, RMP64, RMRP, RNASE1, RNASE2, RNASE4, RNASEH1, RNASEH2A, RNASEH2B, RNASEH2C, RNASEL, RNASET2, RND1, RND2, RND3, RNF10, RNF103, RNF11, RNF113A,
RNF114, RNF115, RNF121, RNF123, RNF126, RNF130, RNF138, RNF139, RNF141, RNF144A, RNF145, RNF146, RNF149, RNF150, RNF151, RNF157, RNF166, RNF167, RNF168, RNF169, RNF170, RNF181, RNF182, RNF185, RNF187,
RNF19A, RNF19B, RNF2, RNF207, RNF213, RNF214, RNF215, RNF216, RNF216P1, RNF217, RNF224, RNF25, RNF26, RNF31, RNF32, RNF32-DT, RNF34, RNF38, RNF4, RNF41, RNF43, RNF44, RNF5P1, RNF6, RNF7,
RNF8, RNFT1, RNFT2, RNGTT, RNH1, RNMT, RNPC3, RNPEP, RNPS1, RNU11, RNU4ATAC, RNU6ATAC, RO60, ROCK2, ROGDI, ROM1, ROMO1, ROPN1L, ROR2, RP9, RP9P, RPA2, RPAIN, RPAP2, RPAP3,
RPGR, RPGRIP1L, RPH3A, RPIA, RPL10, RPL11, RPL13, RPL13A, RPL13AP5, RPL14, RPL15, RPL18, RPL18A, RPL19, RPL21, RPL21P28, RPL22, RPL22L1, RPL23, RPL24, RPL26, RPL26L1, RPL27, RPL27A, RPL28,
RPL29, RPL3, RPL30, RPL31, RPL32, RPL34, RPL35, RPL35A, RPL36, RPL36A, RPL36A-HNRNPH2, RPL36AL, RPL37, RPL37A, RPL38, RPL39, RPL39L, RPL4, RPL41, RPL5, RPL7, RPL7A, RPL7L1, RPL9, RPLP0,
RPLP1, RPLP2, RPN2, RPP14, RPP25, RPP25L, RPP30, RPP38, RPP38-DT, RPP40, RPPH1, RPRD1A, RPRD1B, RPRD2, RPRM, RPRML, RPS12, RPS13, RPS14, RPS15, RPS16, RPS19, RPS19BP1, RPS2, RPS20,
RPS21, RPS23, RPS24, RPS25, RPS26, RPS27, RPS27A, RPS27L, RPS29, RPS3, RPS3A, RPS4X, RPS5, RPS6KA1, RPS6KA3, RPS6KA5, RPS6KB1, RPS6KB2, RPS6KC1, RPS7, RPS8, RPS9, RPSA, RPSA2, RPUSD1,
RPUSD3, RPUSD4, RRAD, RRAGA, RRAGC, RRAS, RRBP1, RREB1, RRM1, RRM2, RRM2B, RRP1, RRP15, RRP1B, RRP36, RRP7A, RRP8, RRP9, RRS1, RSAD1, RSBN1, RSBN1L, RSF1, RSL1D1, RSL24D1,
RSPH1, RSPH14, RSPH3, RSPH6A, RSPRY1, RSRC1, RSRC2, RSRP1, RSU1, RTBDN, RTCA, RTCB, RTEL1, RTEL1-TNFRSF6B, RTF1, RTF2, RTL10, RTL6, RTL8A, RTL8C, RTL9, RTN2, RTN3, RTN4, RTN4IP1,
RTN4R, RTN4RL1, RTP3, RTP4, RTRAF, RTTN, RUBCN, RUBCNL, RUFY1, RUFY2, RUFY3, RUFY4, RUNDC1, RUNX2, RUSC1-AS1, RUSC2, RUSF1, RUVBL1, RUVBL2, RWDD1, RWDD2A, RWDD2B, RWDD3, RXFP3, RXRA,
RXYLT1, RYBP, RYR1, RYR2, S100A1, S100A11, S100A13, S100A2, S100A5, S100A7A, S100P, S100PBP, S100Z, S1PR1, S1PR2, S1PR3, S1PR5, SAA3P, SAAL1, SAC3D1, SACK1A, SACK1D, SACK1G, SACK1H, SACM1L,
SAFB, SAFB2, SAGE1, SAMD1, SAMD10, SAMD11, SAMD13, SAMD15, SAMD4A, SAMD4B, SAMD5, SAMD8, SAMD9L, SAMM50, SAMSN1, SAMTOR, SAP130, SAP30, SAP30BP, SAP30L, SAPCD2, SAR1A, SAR1B, SARAF, SARM1,
SARNP, SARS1, SARS2, SART1, SART3, SASS6, SAT1, SAT2, SATB2, SAXO2, SBDS, SBDSP1, SBF2, SBNO2, SC5D, SCAF1, SCAF11, SCAF4, SCAF8, SCAI, SCAMP1, SCAMP2, SCAMP4, SCAND1, SCAND2P,
SCAP, SCARA5, SCARB1, SCARB2, SCARNA13, SCARNA16, SCARNA17, SCARNA2, SCCPDH, SCD, SCD5, SCFD1, SCFD2, SCG2, SCG3, SCG5, SCGB1C1, SCGB2A1, SCLT1, SCLY, SCMH1, SCN2A, SCN2B, SCN3A, SCN3B,
SCN5A, SCN9A, SCNM1, SCNN1G, SCO1, SCO2, SCPEP1, SCRG1, SCRIB, SCRN2, SCRN3, SCRT2, SCYL2, SCYL3, SDAD1, SDC1, SDC4, SDCBP, SDCCAG8, SDE2, SDF2, SDF2L1, SDF4, SDHA, SDHAF1,
SDHAF2, SDHAF3, SDHAF4, SDHAP1, SDHB, SDHD, SDR39U1, SDSL, SEC11A, SEC13, SEC14L1, SEC14L4, SEC14L5, SEC16A, SEC16B, SEC22A, SEC22B, SEC22C, SEC23B, SEC24A, SEC24B, SEC24B-AS1, SEC24C, SEC24D, SEC31A,
SEC31B, SEC61A1, SEC61A2, SEC61B, SEC61G, SEC63, SECISBP2, SECISBP2L, SECTM1, SEH1L, SEL1L, SELENBP1, SELENOF, SELENOH, SELENOI, SELENOM, SELENOO, SELENOP, SELENOS, SELENOT, SELENOW, SELL, SEM1, SEMA4B, SEMA4C,
SEMA4F, SEMA5A, SEMA5B, SEMA6A, SEMA6B, SEMA6C, SEMA7A, SENP1, SENP3, SENP3-EIF4A1, SENP5, SENP7, SEPHS1, SEPHS2, SEPSECS, SEPT5-GP1BB, SEPTIN11, SEPTIN2, SEPTIN6, SEPTIN7, SEPTIN9, SERAC1, SERBP1, SERF2-C15ORF63, SERGEF,
SERINC1, SERINC4, SERINC5, SERP1, SERPINB1, SERPINB6, SERPINB9, SERPINF1, SERPINH1, SERPINI1, SERTAD1, SERTAD2, SERTAD3, SESN1, SESN2, SESN3, SETBP1, SETD1A, SETD1B, SETD2, SETD3, SETD4, SETD5, SETD6, SETD9,
SETDB1, SETDB2, SETMAR, SF1, SF3A1, SF3A2, SF3A3, SF3B1, SF3B2, SF3B3, SF3B4, SF3B5, SF3B6, SFN, SFPQ, SFR1, SFSWAP, SFT2D1, SFT2D2, SFT2D3, SFTPA1, SFTPA2, SFXN1, SFXN2, SFXN3,
SFXN4, SFXN5, SGF29, SGMS1, SGO2, SGPL1, SGSH, SGSM2, SGSM3, SGTA, SGTB, SH2B1, SH2B2, SH2B3, SH2D2A, SH2D3A, SH2D4B, SH2D5, SH3BGR, SH3BGRL2, SH3BGRL3, SH3BP2, SH3BP5, SH3GL1, SH3GL3,
SH3GLB1, SH3GLB2, SH3KBP1, SH3PXD2A, SH3RF3, SH3TC1, SH3TC2, SH3YL1, SHANK1, SHARPIN, SHB, SHBG, SHC1, SHF, SHFL, SHKBP1, SHLD1, SHLD2, SHMT1, SHMT2, SHOC2, SHOX2, SHPK, SHQ1, SHROOM1,
SHTN1, SIAH1, SIAH2, SIDT2, SIGLEC5, SIK1, SIK2, SIK3, SIKE1, SIL1, SIN3A, SINHCAF, SIPA1, SIPA1L1, SIPA1L3, SIRAL1, SIRAL2, SIRT1, SIRT2, SIRT3, SIRT4, SIRT5, SIRT6, SIRT7, SIVA1,
SIX4, SIX5, SKA1, SKA2, SKA3, SKAP2, SKI, SKIC3, SKIC8, SKIDA1, SKIL, SKP1, SLAIN2, SLBP, SLC10A2, SLC10A7, SLC11A2, SLC12A2, SLC12A3, SLC12A4, SLC12A5, SLC12A6, SLC12A9, SLC13A4, SLC14A1
